microRNA set: rhombomere 3 structural organization (GO:0021659)
Species: Homo sapiens
Database: miEAA, GO Annotations indirect mature

microRNAs (10):
- hsa-miR-100-5p
- hsa-miR-124-3p
- hsa-miR-130b-3p
- hsa-miR-142-3p
- hsa-miR-150-5p
- hsa-miR-17-5p
- hsa-miR-20a-3p
- hsa-miR-20a-5p
- hsa-miR-330-3p
- hsa-miR-93-5p
